# GOBP_DOPAMINE_METABOLIC_PROCESS

Organism: Homo sapiens
Source: MSigDB 2026.2.Hs, GO biological process

dopamine metabolic process

Members (34):
ABAT, ALDH2, ATP7A, CHRNB2, COMT, DAO, DBH, DDC, DRD1, DRD2, DRD3, DRD4, GCH1, HPRT1, HTR1A, ITGAM, ITGB2, MAOA, MAOB, NPR1, NPY, NT5DC2, PARK7, PRKN, SLC1A1,
SNCA, SNCAIP, SULT1A1, SULT1A3, SULT1A4, TACR3, TGFB2, TH, VPS35

Exact source: GO:0042417
